Organism: Rattus norvegicus
Source: Rat Genome Database disease ontology annotations
Evidence codes: ISO sequence orthology

Genes annotated directly (4):
- Mmp2 (matrix metallopeptidase 2): severity, ISO PMID:14687896
- Mmp3 (matrix metallopeptidase 3): ISO PMID:11796404
- Mmp9 (matrix metallopeptidase 9): severity, ISO PMID:14687896
- Pomc (proopiomelanocortin): ISO from CTD PMID:8035395

Disease: Gouty Arthritis
Arthritis, especially of the great toe, as a result of gout. Acute gouty arthritis often is precipitated by trauma, infection, surgery, etc. The initial attacks are usually monoarticular but later attacks are often polyarticular. Acute and chronic gouty arthritis are associated with accumulation of MONOSODIUM URATE in and around affected joints.
Identifier: DOID:9007590
Synonyms: Gouty Arthritides
Parent terms: is a gout
